GO term: zinc ion sensor activity
Species: Aspergillus nidulans FGSC A4
Database: Gene Ontology annotations
Description: Binding to and responding, e.g. by conformational change, to changes in the cellular level of zinc.
Identifier: GO:0106219
Parent terms: is a metal ion sensor activity
Aspect: molecular function
Evidence codes: IEA electronic annotation

Genes annotated directly (1):
- ANIA_10563 (alkaline phosphatase): enables, IEA
